# SREBF2 (sterol regulatory element binding transcription factor 2) (part 2 of 8)

Organism: Homo sapiens
Source: GTRD 20.06
Method: at least one ChIP-seq meta-cluster of the factor in the promoter, -1000 to +100 bp from the transcription start site

Bound genes, continued:
BIN1, BIN2, BIN3, BIRC2, BIRC3, BIRC5, BIRC6, BISPR, BIVM, BKGD, BLACE, BLCAP, BLM, BLMH, BLNK, BLOC1S1, BLOC1S2, BLOC1S3, BLOC1S5, BLOC1S5-TXNDC5, BLOC1S6, BLTP1, BLTP2, BLTP3A, BLTP3B,
BLTP3B-DT, BLVRA, BLVRB, BLZF1, BMAL1, BMAL2, BMERB1, BMF, BMI1, BMP1, BMP2, BMP2K, BMP2K-DT, BMP4, BMP6, BMP7, BMP8A, BMP8B, BMPER, BMPR1A, BMPR1B, BMPR2, BMS1, BMS1P4, BMS1P4-AGAP5,
BNC1, BNC2, BNIP1, BNIP2, BNIP3L, BNIP3P1, BOC, BOD1, BOD1L1, BOLA1, BOLA2P3, BOLA3, BOLA3-DT, BOLL, BOP1, BORA, BORCS5, BORCS7, BORCS8, BPGM, BPHL, BPI, BPIFB4, BPNT1, BPNT2,
BPTF, BRAF, BRAP, BRAT1, BRCA1, BRCA2, BRCC3, BRD1, BRD10, BRD2, BRD3, BRD3OS, BRD4, BRD7, BRD7P2, BRD7P5, BRD8, BRD9, BRF1, BRF2, BRI3, BRICD5, BRINP1, BRINP3, BRINP3-DT,
BRIP1, BRIX1, BRK1, BRME1, BRMS1, BRMS1L, BROX, BRPF1, BRPF3, BRSK1, BRSK2, BRWD1, BRWD3, BSCL2, BSDC1, BSG, BSN, BSN-DT, BSPRY, BST1, BST2, BTAF1, BTBD1, BTBD10, BTBD19,
BTBD2, BTBD3, BTBD6, BTBD7, BTBD8, BTBD9, BTD, BTF3L4, BTG1, BTG2, BTG2-DT, BTG3, BTG3-AS1, BTG4, BTN2A2, BTN3A1, BTNL12P, BTNL9, BTRC, BUB1, BUB1B, BUB3, BUD13, BUD13-DT, BUD23,
BUD31, BX072579.2, BX255925.1, BX284668.6, BX322559.1, BX323046.1, BX539320.1, BX640514.1, BYSL, BZW1, BZW1-AS1, BZW2, C10orf143, C10orf53, C10orf55, C10orf67, C10orf67-AS1, C10orf88, C10orf95-AS1, C11orf21, C11orf24, C11orf65, C11orf68, C11orf71, C11orf87,
C11orf91, C11orf96, C11orf97, C11orf98, C12orf42, C12orf43, C12orf56, C12orf57, C12orf75, C12orf76, C13orf46, C14orf119, C14orf132, C14orf180, C14orf39, C14orf93, C15orf40, C15orf61, C15orf62, C16orf46, C16orf54, C16orf86, C16orf95, C16orf95-DT, C17orf100,
C17orf107, C17orf113, C17orf114, C17orf58, C17orf67, C17orf75, C18orf32, C18orf54, C18orf63, C19orf12, C19orf25, C19orf38, C19orf44, C19orf47, C19orf48P, C19orf53, C19orf67, C19orf73, C19orf81, C1D, C1GALT1, C1GALT1C1, C1GALT1C1L, C1orf116, C1orf159,
C1orf162, C1orf167, C1orf167-AS1, C1orf174, C1orf198, C1orf21, C1orf21-DT, C1orf216, C1orf35, C1orf50, C1orf52, C1orf53, C1orf56, C1orf74, C1orf87, C1orf94, C1QA, C1QB, C1QBP, C1QC, C1QL1, C1QL1P1, C1QL4, C1QTNF1, C1QTNF12,
C1QTNF6, C1QTNF8, C1QTNF9, C1QTNF9B, C1RL, C1RL-AS1, C1S, C2, C20orf204, C20orf96, C21orf58, C21orf91, C22orf23, C22orf39, C22orf42, C22orf46P, C2CD2, C2CD2L, C2CD3, C2CD5, C2orf15, C2orf42, C2orf48, C2orf68, C2orf69,
C2orf72, C2orf76, C2orf92, C3, C3AR1, C3orf18, C3orf38, C3orf52, C3orf62, C3orf70, C3orf80, C3orf85, C3orf86P, C4orf33, C4orf36, C4orf46, C5, C5AR1, C5AR2, C5orf15, C5orf22, C5orf24, C5orf34, C5orf47, C5orf52,
C5orf63, C6orf120, C6orf132, C6orf136, C6orf141, C6orf47, C6orf52, C6orf62, C6orf89, C7orf25, C7orf57, C8G, C8orf33, C8orf34, C8orf34-AS1, C8orf44, C8orf58, C8orf76, C8orf82, C8orf88, C9, C9orf163, C9orf40, C9orf43, C9orf50,
C9orf72, C9orf78, C9orf85, CA10, CA11, CA12, CA13, CA2, CA3, CA5B, CA5BP1, CA7, CA8, CAAP1, CAB39, CAB39L, CABIN1, CABLES1, CABLES2, CABP2, CABP7, CABP7-DT, CABYR, CACFD1, CACHD1,
CACNA1A, CACNA1B, CACNA1D, CACNA1E, CACNA1F, CACNA1G, CACNA1G-AS1, CACNA1H, CACNA2D1, CACNA2D2, CACNA2D3, CACNA2D4, CACNB1, CACNB2, CACNB3, CACNB4, CACNG1, CACNG2, CACNG4, CACNG5, CACNG6, CACNG7, CACNG8, CACTIN, CACTIN-AS1,
CACUL1, CACYBP, CACYBPP3, CAD, CADM1, CADM2, CADM3, CADM4, CADPS2, CALB1, CALB2, CALCB, CALCOCO1, CALCOCO2, CALCR, CALD1, CALHM1, CALHM2, CALHM3, CALHM6, CALM1, CALM2, CALM3, CALML4, CALN1,
CALR, CALR3, CALU, CAMK1D, CAMK1G, CAMK2A, CAMK2B, CAMK2D, CAMK2G, CAMK2N1, CAMK2N2, CAMK4, CAMKK2, CAMKMT, CAMKV, CAMLG, CAMP, CAMSAP1, CAMSAP2, CAMSAP3, CAMTA1, CAMTA2, CAND1, CAND2, CANT1,
CANX, CAP1, CAP1P2, CAPG, CAPN1, CAPN1-AS1, CAPN10, CAPN10-DT, CAPN12, CAPN14, CAPN15, CAPN5, CAPN7, CAPNS1, CAPRIN1, CAPRIN2, CAPS2, CAPZA1, CAPZA2, CAPZB, CARD10, CARD11, CARD14, CARD19, CARD8,
CARD9, CARF, CARHSP1, CARHSP1-DT, CARM1, CARMIL1, CARMIL2, CARMIL3, CARNMT1, CARNS1, CARS1, CARS2, CARTPT, CASC2, CASC3, CASD1, CASK, CASKIN1, CASKIN2, CASP10, CASP2, CASP3, CASP4, CASP5, CASP6,
CASP7, CASP8, CASP8AP2, CASP9, CASR, CAST, CASTOR1, CASTOR2, CASZ1, CAT, CATIP-AS1, CATSPER1, CATSPER2, CATSPER2P1, CATSPER2P2, CATSPERD, CATSPERE, CATSPERG, CATSPERT, CATSPERZ, CAV1, CAV2, CAV2-DT, CAVIN3, CBFA2T2,
CBFA2T3, CBFB, CBL, CBLB, CBLL1, CBLN1, CBLN2, CBLN3, CBLN4, CBR1, CBR3-AS1, CBR4, CBX1, CBX2, CBX3, CBX3P2, CBX4, CBX5, CBX6, CBX7, CBX8, CBY1, CC2D1A, CC2D1B, CC2D2B,
CCAR1, CCAR2, CCBE1, CCDC102B, CCDC106, CCDC107, CCDC110, CCDC112, CCDC116, CCDC117, CCDC12, CCDC120, CCDC121, CCDC122, CCDC124, CCDC125, CCDC126, CCDC127, CCDC13, CCDC13-AS2, CCDC134, CCDC136, CCDC137, CCDC137P1, CCDC138,
CCDC14, CCDC142, CCDC144A, CCDC144CP, CCDC144NL, CCDC146, CCDC149, CCDC15, CCDC150, CCDC154, CCDC157, CCDC159, CCDC162P, CCDC163, CCDC167, CCDC169, CCDC169-SOHLH2, CCDC17, CCDC170, CCDC171, CCDC174, CCDC178, CCDC18, CCDC180, CCDC181,
CCDC183, CCDC186, CCDC191, CCDC194, CCDC197, CCDC22, CCDC24, CCDC25, CCDC28A, CCDC28A-AS1, CCDC28B, CCDC3, CCDC30, CCDC32, CCDC34, CCDC38, CCDC39-AS1, CCDC40, CCDC42, CCDC43, CCDC47, CCDC51, CCDC57, CCDC59, CCDC6,
CCDC61, CCDC62, CCDC63, CCDC66, CCDC68, CCDC69, CCDC7, CCDC71, CCDC71L, CCDC74A, CCDC74B, CCDC74BP1, CCDC77, CCDC78, CCDC8, CCDC82, CCDC85B, CCDC85C, CCDC86, CCDC87, CCDC88A, CCDC88B, CCDC88C, CCDC88C-DT, CCDC9,
CCDC90B, CCDC91, CCDC92, CCDC92B, CCDC93, CCDC97, CCDC9B, CCER1, CCER2, CCHCR1, CCK, CCKBR, CCL17, CCL18, CCL2, CCL20, CCL22, CCL24, CCL28, CCL3, CCL3-AS1, CCL3L3, CCL4, CCL4L2, CCL7,
CCM2, CCM2L, CCN1, CCN3, CCN4, CCN5, CCNA1, CCNA2, CCNB1, CCNB1IP1, CCNB2, CCNB3, CCNC, CCND1, CCND2, CCND3, CCND3P1, CCNDBP1, CCNE1, CCNE2, CCNF, CCNG1, CCNG2, CCNH, CCNI,
CCNI2, CCNJ, CCNJL, CCNK, CCNL1, CCNL2, CCNP, CCNQ, CCNT1, CCNT2, CCNY, CCNYL1, CCNYL2, CCNYL6, CCP110, CCPG1, CCR1, CCR10, CCR2, CCR5, CCRL2, CCS, CCSAP, CCSER1, CCSER2,
CCT2, CCT4, CCT5, CCT6A, CCT6B, CCT6P1, CCT6P3, CCT7, CCT8, CCZ1B, CD101-AS1, CD109, CD109-AS1, CD14, CD151, CD163, CD163L1, CD164, CD164L2, CD19, CD200, CD209, CD22, CD226, CD24,
CD244, CD247, CD27-AS1, CD274, CD276, CD2AP, CD2BP2, CD300A, CD300C, CD300E, CD300LB, CD300LD, CD300LF, CD302, CD320, CD33, CD34, CD37, CD4, CD40, CD44, CD46, CD46P1, CD47, CD48,
CD52, CD53, CD55, CD58, CD59, CD6, CD63, CD63-AS1, CD68, CD69, CD72, CD74, CD81, CD82, CD83, CD83P1, CD8A, CD8B, CD8B2, CD9, CD99, CD99L2, CD99P1, CDA, CDADC1,
CDAN1, CDC123, CDC14A, CDC14B, CDC16, CDC20, CDC20-DT, CDC20B, CDC20P1, CDC23, CDC25A, CDC25B, CDC25C, CDC26, CDC27, CDC34, CDC37, CDC37L1, CDC37L1-DT, CDC40, CDC42, CDC42BPA, CDC42BPB, CDC42BPG, CDC42EP1,
CDC42EP2, CDC42EP3, CDC42EP4, CDC42EP5, CDC42SE1, CDC42SE2, CDC45, CDC50A, CDC5L, CDC6, CDC73, CDCA2, CDCA3, CDCA4, CDCA5, CDCA7, CDCA7L, CDCA8, CDCP1, CDH1, CDH11, CDH13-AS2, CDH15, CDH18, CDH18-AS1,
CDH2, CDH20, CDH22, CDH23, CDH24, CDH3, CDH4, CDH5, CDH7, CDH8, CDHR1, CDHR2, CDHR3, CDHR4, CDHR5, CDIP1, CDIPT, CDIPTOSP, CDK1, CDK10, CDK11A, CDK11B, CDK12, CDK13, CDK14,
CDK16, CDK17, CDK18, CDK19, CDK2, CDK20, CDK2AP1, CDK2AP2, CDK3, CDK4, CDK5, CDK5R1, CDK5RAP1, CDK5RAP2, CDK5RAP3, CDK6, CDK6-AS1, CDK7, CDK8, CDK9, CDKAL1, CDKL1, CDKL2, CDKL3, CDKL5,
CDKN1A, CDKN1B, CDKN1C, CDKN2A, CDKN2AIP, CDKN2B, CDKN2B-AS1, CDKN2C, CDKN2D, CDKN3, CDNF, CDO1, CDON, CDONP1, CDPF1, CDR2, CDR2-DT, CDR2L, CDRT15P3, CDS1, CDS2, CDT1, CDV3, CDYL, CDYL-AS1,
CDYL2, CEACAM3, CEACAM4, CEACAM7, CEBPA, CEBPA-DT, CEBPB, CEBPB-AS1, CEBPG, CEBPZ, CEBPZOS, CECR2, CELA1, CELA2B, CELF1, CELF2, CELF3, CELF4, CELF5, CELF6, CELSR1, CELSR2, CELSR3, CEMIP, CEMIP2,
CEMP1, CENATAC, CEND1, CENPA, CENPBD1P, CENPC, CENPE, CENPF, CENPH, CENPI, CENPK, CENPL, CENPM, CENPN, CENPO, CENPP, CENPQ, CENPS, CENPS-CORT, CENPT, CENPU, CENPW, CENPX, CEP104, CEP112,
CEP120, CEP128, CEP131, CEP135, CEP152, CEP164, CEP170, CEP19, CEP192, CEP20, CEP250, CEP290, CEP295, CEP350, CEP41, CEP43, CEP44, CEP55, CEP57, CEP57L1, CEP63, CEP68, CEP70, CEP72, CEP76,
CEP78, CEP83, CEP83-DT, CEP85, CEP85L, CEP89, CEP95, CEP97, CEPT1, CERCAM, CERK, CERKL, CEROX1, CERS1, CERS2, CERS3, CERS4, CERS5, CERS6, CERT1, CES2, CETN1, CETN2, CETN3, CETN3-AS1,
CFAP100, CFAP100-DT, CFAP119, CFAP144, CFAP157, CFAP161, CFAP184, CFAP20, CFAP206, CFAP20DC, CFAP210, CFAP221, CFAP263, CFAP276, CFAP298, CFAP298-TCP10L, CFAP36, CFAP410, CFAP418, CFAP418-AS1, CFAP43, CFAP46, CFAP47, CFAP52, CFAP53,
CFAP57, CFAP58, CFAP58-DT, CFAP61, CFAP65-AS1, CFAP68, CFAP69, CFAP69P1, CFAP73, CFAP74, CFAP77, CFAP90, CFAP91, CFAP92, CFAP96, CFAP97, CFAP97D1, CFAP97D2, CFAP99, CFB, CFD, CFDP1, CFL1, CFL2, CFLAR,
CFLAR-AS1, CFTR, CGAS, CGB2, CGB7, CGGBP1, CGN, CGNL1, CGREF1, CGRRF1, CH25H, CHAC1, CHAD, CHADL, CHAF1A, CHAF1B, CHAMP1, CHCHD1, CHCHD10, CHCHD2, CHCHD2P1, CHCHD3, CHCHD4, CHCHD5, CHCHD6,
CHCHD7, CHCT1, CHD1, CHD1L, CHD2, CHD3, CHD4, CHD6, CHD7, CHD8, CHD9, CHDH, CHEK1, CHEK2, CHEK2P2, CHERP, CHFR, CHGA, CHGB, CHI3L1, CHI3L2, CHIC2, CHID1, CHILL1, CHIT1,
CHKA, CHKB, CHKB-CPT1B, CHKB-DT, CHL1, CHLSN, CHML, CHMP1A, CHMP1B, CHMP2A, CHMP3, CHMP4A, CHMP4B, CHMP4C, CHMP5, CHMP6, CHMP7, CHN1, CHN2, CHODL, CHP1, CHP2, CHPF, CHPF2, CHPT1,
CHRAC1, CHRD, CHRDL1, CHRDL2, CHRM3, CHRNA3, CHRNA4, CHRNA5, CHRNA6, CHRNA7, CHRNB1, CHRNB4, CHRND, CHRNE, CHROMR, CHST1, CHST10, CHST11, CHST12, CHST13, CHST14, CHST15, CHST3, CHST5, CHST6,
CHST7, CHST9, CHSY1, CHSY3, CHTF18, CHTF8, CHTOP, CHUK, CHURC1, CHURC1-FNTB, CIAO1, CIAO2A, CIAO2B, CIAO3, CIAPIN1, CIART, CIB1, CIBAR1, CIBAR1-DT, CIBAR2, CIC, CICP28, CIDEA, CIDEB, CIDECP1,
CILK1, CILP2, CIMAP1B, CIMAP1D, CIMAP2, CIMIP1, CIMIP2C, CIMIP5, CIMIP6, CINP, CIPC, CIRBP, CIROZ, CIRSR, CISD1, CISD2, CISD3, CISH, CISTR, CIT, CITED1, CITED2, CITED4, CIZ1, CKAP2,
CKAP2-DT, CKAP2L, CKAP5, CKB, CKLF, CKLF-CMTM1, CKM, CKMT2, CKMT2-AS1, CKS1B, CKS2, CLASP1, CLASP2, CLASRP, CLBA1, CLCC1, CLCF1, CLCN2, CLCN3, CLCN4, CLCN5, CLCN6, CLCN7, CLCNKA, CLCNKB,
CLDN1, CLDN10, CLDN11, CLDN12, CLDN14, CLDN14-AS1, CLDN15, CLDN16, CLDN18, CLDN19, CLDN23, CLDN4, CLDN6, CLDN7, CLDND1, CLDND1-AS1, CLDND2, CLEC12A-AS1, CLEC16A, CLEC18B, CLEC1A, CLEC20A, CLEC2B, CLEC2D, CLEC2L,
CLEC4A, CLEC4C, CLEC4E, CLEC4G, CLEC4OP, CLEC6A, CLEC7A, CLEC9A, CLGN, CLHC1, CLIC1, CLIC3, CLIC4, CLIC5, CLIP1, CLIP2, CLIP3, CLIP4, CLK1, CLK2, CLK3, CLK4, CLMB, CLMN, CLMP,
CLN3, CLN5, CLN6, CLN8, CLN8-AS1, CLNS1A, CLOCK, CLP1, CLPB, CLPP, CLPSL2, CLPTM1, CLPTM1L, CLPX, CLSTN1, CLSTN3, CLTA, CLTB, CLTC, CLTCL1, CLUH, CLUL1, CLVS2, CLXN, CLYBL,
CMAS, CMBL, CMC1, CMC2, CMC4, CMIP, CMKLR1, CMPK1, CMPK2, CMTM1, CMTM2, CMTM3, CMTM4, CMTM6, CMTM7, CMTM8, CMTR1, CMTR2, CMYA5, CNBD2, CNBP, CNDP2, CNEP1R1, CNGA1, CNGA4,
CNGB1, CNIH1, CNIH2, CNIH3, CNIH3-AS2, CNIH4, CNKSR1, CNKSR2, CNKSR3, CNMD, CNN1, CNN2, CNN3, CNNM2, CNNM3, CNNM4, CNOT1, CNOT10, CNOT11, CNOT12, CNOT2, CNOT3, CNOT4, CNOT6, CNOT6L,
CNOT7, CNOT8, CNOT9, CNP, CNPPD1, CNPY1, CNPY2, CNPY4, CNR1, CNRIP1, CNST, CNTFR, CNTLN, CNTN4, CNTN5, CNTNAP1, CNTNAP2, CNTNAP3, CNTNAP3B, CNTNAP5, CNTNAP5-DT, CNTRL, CNTROB, COA1, COA4,
COA5, COA6, COA6-AS1, COA7, COA8, COASY, COBL, COBLL1, COG1, COG2, COG3, COG4, COG5, COG6, COG7, COG8, COIL, COL11A1, COL11A2, COL12A1, COL14A1, COL15A1, COL16A1, COL18A1, COL18A1-AS2,
COL19A1, COL1A1, COL20A1, COL22A1, COL24A1, COL25A1, COL25A1-DT, COL26A1, COL27A1, COL2A1, COL4A1, COL4A2, COL4A2-AS2, COL4A3, COL4A4, COL5A1, COL5A3, COL6A1, COL6A2, COL6A4P1, COL7A1, COL9A2, COL9A3, COLCA1, COLEC11,
COLGALT1, COMMD1, COMMD10, COMMD2, COMMD3, COMMD3-BMI1, COMMD4, COMMD5, COMMD6, COMMD7, COMMD8, COMP, COMT, COMTD1, COP1, COPA, COPB1, COPB2, COPB2-DT, COPE, COPG1, COPG2, COPRS, COPS2, COPS3,
COPS4, COPS5, COPS6, COPS7A, COPS7B, COPS8, COPS8-DT, COPS9, COPZ1, COPZ2, COQ10A, COQ10B, COQ2, COQ4, COQ5, COQ6, COQ7, COQ7-DT, COQ8A, COQ8B, COQ9, CORIN, CORO1A, CORO1B, CORO1C,
CORO2A, CORO2B, CORO6, CORO7, CORO7-PAM16, COSMOC, COTL1, COX10, COX10-DT, COX11, COX14, COX15, COX16, COX17, COX18, COX19, COX20, COX4I1, COX4I2, COX5A, COX5B, COX5BP2, COX6A1, COX6A2, COX6B1,
COX6B2, COX6C, COX7A1, COX7A2, COX7A2L, COX7B, COX8A, COX8CP1, COXFA4, COXFA4L2, COXFA4L3, CP, CPAMD8, CPAMD8P1, CPAP, CPB1, CPB2-AS1, CPD, CPE, CPEB2, CPEB2-DT, CPEB3, CPEB4, CPED1, CPLANE1,
CPLANE2, CPLX1, CPLX2, CPLX3, CPM, CPN2, CPNE1, CPNE2, CPNE3, CPNE5, CPNE6, CPNE7, CPNE8, CPNE9, CPOX, CPPED1, CPQ, CPS1, CPSF1, CPSF2, CPSF3, CPSF4, CPSF6, CPSF7, CPT1A,
CPT1B, CPT1C, CPT2, CPTP, CPVL, CPXM2, CPZ, CR1, CR1L, CR2, CR559946.1, CR786580.1, CRABP1, CRACD, CRACDL, CRACR2A, CRACR2B, CRADD, CRAMP1, CRAT, CRB2, CRB3, CRB3P1, CRBN, CRCP,
CREB1, CREB3, CREB3L1, CREB3L2, CREB3L4, CREB5, CREBBP, CREBL2, CREBRF, CREBZF, CREG2, CRELD1, CRELD2, CREM, CRHR1, CRHR2, CRIM1, CRIM1-DT, CRIP1, CRIP2, CRIPT, CRISP2, CRISPLD1, CRISPLD2, CRK,
CRKL, CRLF1, CRLF3, CRLS1, CRMP1, CRNKL1, CROCC, CROCCP2, CROCCP3, CROT, CRPPA, CRTAC1, CRTAM, CRTAP, CRTC1, CRTC2, CRTC3, CRTC3-AS1, CRY1, CRY2, CRYAB, CRYBA2, CRYBB2P1, CRYBG1, CRYBG2,
CRYBG3, CRYGD, CRYGEP, CRYGN, CRYL1, CRYM, CRYZ, CRYZL1, CRYZL2P, CRYZL2P-SEC16B, CS, CSAD, CSDC2, CSE1L, CSE1L-DT, CSF1, CSF2RA, CSF2RB, CSF2RBP1, CSF3R, CSGALNACT1, CSGALNACT2, CSGALNACT2-DT, CSK, CSKMT,
CSMD1, CSMD3, CSNK1A1, CSNK1A1L, CSNK1A1P1, CSNK1D, CSNK1E, CSNK1G1, CSNK1G2, CSNK1G2-AS1, CSNK1G3, CSNK2A1, CSNK2A2, CSNK2B, CSPG4, CSPG4P13, CSPG5, CSPP1, CSRNP1, CSRNP2, CSRP1, CSRP1-AS1, CSRP2, CST3, CST6,
CST7, CSTA, CSTB, CSTF1, CSTF2T, CSTF3, CSTF3-DT, CT47C1, CT62, CT66, CT70, CT75, CTAGE11P, CTAGE12P, CTAGE13P, CTAGE14P, CTAGE7P, CTB-30L5.1, CTBP1, CTBP1-DT, CTBP2, CTBS, CTC1, CTCF, CTCFL,
CTDNEP1, CTDP1, CTDP1-DT, CTDSP1, CTDSP2, CTDSPL, CTDSPL2, CTF1, CTF2P, CTH, CTHRC1, CTIF, CTNNA1, CTNNA1-AS1, CTNNA2, CTNNAL1, CTNNB1, CTNNBIP1, CTNNBL1, CTNND1, CTNND2, CTNS, CTPS1, CTPS2, CTR9,
CTRB2, CTRC, CTSA, CTSB, CTSC, CTSD, CTSF, CTSH, CTSK, CTSL, CTSL3P, CTSS, CTSV, CTSZ, CTTN, CTTNBP2, CTTNBP2NL, CTU1, CTU2, CTXN1, CUEDC1, CUEDC2, CUL1, CUL2, CUL3,
CUL4A, CUL4B, CUL5, CUL7, CUL9, CUTA, CUTC, CUX1, CWC15, CWC22, CWC25, CWC27, CWF19L1, CWF19L2, CWH43, CXADR, CXADRP3, CXCL10, CXCL16, CXCL2, CXCL3, CXCL5, CXCL6, CXCL8, CXCR4,
CXorf38, CXorf49C, CXorf58, CXXC1, CXXC5, CXXC5-AS1, CYB561, CYB561A3, CYB561D1, CYB561D2, CYB5A, CYB5B, CYB5D1, CYB5D2, CYB5R1, CYB5R2, CYB5R3, CYB5R4, CYB5R5, CYBA, CYBC1, CYBRD1, CYC1, CYCS, CYFIP1,
CYFIP2, CYGB, CYKILR, CYLD, CYLD-AS1, CYMP-AS1, CYP1A1, CYP1B1, CYP1B1-AS1, CYP20A1, CYP21A2, CYP24A1, CYP26A1, CYP26B1, CYP26C1, CYP27A1, CYP27B1, CYP27C1, CYP2D6, CYP2E1, CYP2F1, CYP2J2, CYP2R1, CYP2S1, CYP2T1P,
CYP2T3P, CYP2U1, CYP39A1, CYP46A1, CYP4F11, CYP4F22, CYP4F3, CYP51A1, CYP51A1-AS1, CYREN, CYRIA, CYRIB, CYS1, CYSRT1, CYSTM1, CYTH1, CYTH2, CYTH3, CYTH4, CYTIP, CYTL1, CYTOR, CYYR1, CZIB, CZIB-DT,
D2HGDH, DAAM1, DAAM2, DAB1, DAB2, DAB2IP, DACH1, DACH2, DACT1, DACT2, DACT3, DACT3-AS1, DAD1, DAG1, DAGLA, DAGLB, DALRD3, DANCR, DAO, DAP, DAP-DT, DAP3, DAPK1, DAPK2, DAPK3,
DAPP1, DARS1, DARS1-AS1, DAW1, DAXX, DAZAP1, DAZAP2, DAZL, DBF4, DBF4B, DBI, DBIL5P, DBN1, DBNDD1, DBNDD2, DBNL, DBP, DBR1, DBT, DBX2, DCAF1, DCAF11, DCAF12, DCAF12L2, DCAF13,
DCAF15, DCAF16, DCAF17, DCAF4, DCAF5, DCAF6, DCAF7, DCAF8, DCAKD, DCBLD1, DCBLD2, DCDC1, DCDC2, DCDC2C, DCHS2, DCK, DCLK1, DCLK2, DCLK3, DCLRE1A, DCLRE1B, DCLRE1C, DCP1A, DCP1B, DCP2,
DCPH1, DCSTAMP, DCTD, DCTN1, DCTN2, DCTN3, DCTN4, DCTN5, DCTN6, DCTN6-DT, DCTPP1, DCUN1D1, DCUN1D2, DCUN1D3, DCUN1D4, DCUN1D5, DCXR, DCXR-DT, DDA1, DDAH1, DDAH2, DDB1, DDB2, DDC, DDHD1,
DDHD1-DT, DDHD2, DDI2, DDIAS, DDIT3, DDIT4, DDIT4L, DDN, DDN-AS1, DDO, DDOST, DDR1, DDRGK1, DDT, DDX1, DDX10, DDX11L10, DDX11L17, DDX11L2, DDX11L5, DDX17, DDX18, DDX19A, DDX19A-DT, DDX19B,
DDX21, DDX23, DDX25, DDX27, DDX31, DDX39A, DDX39B, DDX39B-AS1, DDX39BP2, DDX3X, DDX41, DDX42, DDX43, DDX46, DDX49, DDX5, DDX50, DDX51, DDX52, DDX54, DDX55, DDX59, DDX59-AS1, DDX6, DDX60L,
DEAF1, DECR1, DECR2, DEDD, DEDD2, DEF8, DEGS1, DEGS2, DEK, DELE1, DEMA1, DENND10, DENND11, DENND1A, DENND1B, DENND2A, DENND2B, DENND2C, DENND2D, DENND3, DENND3-AS1, DENND4A, DENND4B, DENND4C, DENND5A,
DENND5B, DENND5B-AS1, DENND6A, DENND6A-DT, DENND6B, DENR, DEPDC1, DEPDC1B, DEPDC4, DEPDC5, DEPDC7, DEPP1, DEPTOR, DERA, DERL1, DERL2, DERL3, DESI1, DESI2, DET1, DEUP1, DEXI, DFFA, DFFB, DGAT1,
DGAT2, DGAT2-DT, DGCR2, DGCR5-1, DGCR6L, DGCR8, DGKA, DGKD, DGKE, DGKG, DGKI, DGKQ, DGKZ, DGKZP1, DGLUCY, DGUOK, DGUOK-AS1, DHCR24, DHCR7, DHCR7-DT, DHDDS, DHDH, DHFR, DHFR2, DHH-AS1,
DHODH, DHPS, DHRS1, DHRS11, DHRS12, DHRS13, DHRS2, DHRS3, DHRS4, DHRS4-AS1, DHRS4L1, DHRS4L2, DHRS7, DHRS7B, DHRS9, DHTKD1, DHX15, DHX16, DHX29, DHX30, DHX32, DHX33, DHX34, DHX35, DHX36,
DHX37, DHX38, DHX40, DHX58, DHX8, DHX9, DIABLO, DIAPH1, DIAPH2, DIAPH3, DICER1, DICER1-AS1, DIDO1, DIMT1, DIO1, DIO3, DIO3OS, DIP2A, DIP2B, DIP2C-AS2, DIPK1A, DIPK1B, DIPK1C, DIPK2A, DIRAS1,
DIRAS2, DIRC3, DIS3, DIS3L, DIS3L-AS1, DIS3L2, DISC1, DISP3, DIXDC1, DKC1, DKFZP434A062, DKK3, DKKL1, DLAT, DLC1, DLD, DLEU1-AS1, DLEU2, DLG1, DLG1-AS1, DLG2, DLG3, DLG4, DLG5, DLGAP1,
DLGAP1-AS6, DLGAP2, DLGAP3, DLGAP4, DLGAP4-AS1, DLGAP5, DLK1, DLK2, DLL1, DLL3, DLL4, DLX1, DLX2, DLX2-DT, DLX3, DLX4, DLX6, DMAC2, DMAC2L, DMAP1, DMC1, DMD, DMGDH, DMKN, DMPK,
DMRT1, DMRT2, DMRT3, DMRTB1, DMRTC2, DMTF1, DMTF1-AS1, DMTN, DMWD, DMXL1, DMXL2, DNAAF1, DNAAF10, DNAAF11, DNAAF19, DNAAF3, DNAAF5, DNAAF6, DNAAF8, DNAAF9, DNAH1, DNAH10, DNAH11, DNAH14, DNAH2,
DNAH3, DNAH6, DNAH7, DNAH8, DNAI1, DNAI2, DNAI3, DNAI4, DNAI7, DNAJA1, DNAJA2, DNAJA2-DT, DNAJA3, DNAJA4, DNAJA4-DT, DNAJB1, DNAJB11, DNAJB12, DNAJB14, DNAJB2, DNAJB4, DNAJB5, DNAJB5-DT, DNAJB6, DNAJB9,
DNAJC1, DNAJC10, DNAJC11, DNAJC13, DNAJC14, DNAJC16, DNAJC18, DNAJC19, DNAJC2, DNAJC21, DNAJC22, DNAJC24, DNAJC25, DNAJC25-GNG10, DNAJC27, DNAJC27-AS1, DNAJC28, DNAJC3, DNAJC3-DT, DNAJC30, DNAJC4, DNAJC5, DNAJC5G, DNAJC6, DNAJC7,
DNAJC8, DNAJC9-AS1, DNAL1, DNAL4, DNASE1, DNASE1L1, DNASE1L2, DNASE1L3, DNASE2, DND1, DNER, DNHD1, DNLZ, DNM1, DNM1L, DNM2, DNM3, DNMBP, DNMT1, DNMT3A, DNMT3B, DNMT3L, DNPEP, DNPEP-AS1, DNTTIP1,
DNTTIP2, DOC2A, DOCK10, DOCK11, DOCK2, DOCK3, DOCK4, DOCK5, DOCK6, DOCK8, DOCK9, DOHH, DOK1, DOK3, DOK4, DOK5, DOK6, DOLK, DOLPP1, DONSON, DOP1A, DOP1B, DORIP1, DOT1L, DPAGT1,
DPCD, DPEP2, DPEP2NB, DPEP3, DPF1, DPF2, DPF3, DPH1, DPH2, DPH3, DPH5, DPH6, DPH6-DT, DPH7, DPM1, DPM2, DPM3, DPP10, DPP10-AS1, DPP3, DPP4, DPP6, DPP7, DPP8, DPP9,
DPPA5, DPY19L1, DPY19L2, DPY19L2P1, DPY19L2P2, DPY19L2P3, DPY19L2P4, DPY19L2P5, DPY19L3, DPY19L3-DT, DPY19L4, DPY30, DPYD, DPYS, DPYSL2, DPYSL3, DPYSL4, DPYSL5, DR1, DRAM1, DRAM2, DRAP1, DRAXIN, DRC1, DRC10,
DRC11, DRC3, DRC4, DRC5, DRC8, DRC9, DRD1, DRD2, DRD4, DRG1, DRG2, DRGX, DROSHA, DSC2, DSC3, DSCAM, DSCAML1, DSCC1, DSE, DSEL, DSEL-AS1, DSG2, DSN1, DSP, DSP-AS1,
DST, DSTN, DSTNP2, DSTYK, DTD1, DTD2, DTL, DTNA, DTNB, DTNBP1, DTWD1, DTWD2, DTX1, DTX2, DTX2P1-UPK3BP1-PMS2P11, DTX3, DTX3L, DTX4, DTYMK, DUBR, DUOX1, DUOXA1, DUS1L, DUS2, DUS3L,
DUS4L, DUSP1, DUSP10, DUSP11, DUSP12, DUSP14, DUSP15, DUSP16, DUSP18, DUSP2, DUSP22, DUSP23, DUSP26, DUSP28, DUSP3, DUSP4, DUSP5, DUSP6, DUSP7, DUSP8, DUSP9, DUT, DUT-AS1, DUX4, DUX4L17,
DUX4L18, DUX4L47, DVL1, DVL2, DVL3, DXO, DYDC1, DYNC1H1, DYNC1I1, DYNC1I2, DYNC1LI1, DYNC1LI2, DYNC1LI2-DT, DYNC2H1, DYNC2I1, DYNC2I2, DYNC2LI1, DYNLL1, DYNLL2, DYNLL2-DT, DYNLRB1, DYNLRB2, DYNLT1, DYNLT2, DYNLT2B,
DYNLT3, DYNLT4, DYNLT5, DYRK1A, DYRK1B, DYRK3, DYRK3-AS1, DYRK4, DYSF, DZANK1, DZIP1, DZIP1L, E2F1, E2F2, E2F3, E2F4, E2F5, E2F6, E2F7, E2F8, E4F1, EAF2, EAPP, EARS2, EBAG9,
EBF1, EBF2, EBF3, EBF4, EBI3, EBLN3P, EBNA1BP2, EBP, EBPL, ECD, ECE1, ECE2, ECEL1, ECEL1P2, ECH1, ECHDC1, ECHDC2, ECHS1, ECI1, ECI2, ECI2-DT, ECM1, ECPAS, ECRG4, ECSIT,
ECT2, ECT2L, EDA, EDA2R, EDARADD, EDC3, EDC4, EDDM3A, EDEM1, EDEM2, EDEM3, EDF1, EDIL3, EDIL3-DT, EDN2, EDN3, EDRF1, EDRF1-DT, EEA1, EED, EEF1A1, EEF1A1P23, EEF1A2, EEF1AKMT1, EEF1AKMT2,
EEF1AKMT3, EEF1B2, EEF1D, EEF1E1, EEF1G, EEF2, EEF2K, EEF2KMT, EEFSEC, EEIG1, EEIG2, EEPD1, EFCAB11, EFCAB12, EFCAB13, EFCAB14, EFCAB5, EFCAB6, EFCAB6-DT, EFCAB7, EFCC1, EFEMP1, EFEMP2, EFHB, EFHC1,
EFHD1, EFHD2, EFL1, EFNA1, EFNA2, EFNA3, EFNA4, EFNA4-EFNA3, EFNA5, EFNB1, EFNB2, EFNB3, EFR3A, EFR3B, EFS, EFTUD2, EGFL6, EGFL8, EGFLAM, EGFLAM-AS4, EGLN2, EGLN3, EGOT, EGR1, EGR2,
EGR4, EHBP1, EHBP1-AS1, EHBP1L1, EHD1, EHD2, EHD4, EHHADH, EHMT1, EHMT2, EI24, EID1, EID2B, EID3, EIF1, EIF1AD, EIF1AX, EIF1AX-AS1, EIF1AY, EIF1B, EIF2A, EIF2AK1, EIF2AK2, EIF2AK3, EIF2AK3-DT,
EIF2AK4, EIF2B1, EIF2B2, EIF2B3, EIF2B4, EIF2B5, EIF2D, EIF2S1, EIF2S2, EIF2S3, EIF2S3B, EIF3A, EIF3B, EIF3D, EIF3E, EIF3F, EIF3FP3, EIF3G, EIF3H, EIF3I, EIF3J, EIF3J-DT, EIF3K, EIF3L, EIF3M,
EIF4A1, EIF4A2, EIF4A3, EIF4B, EIF4E, EIF4E1B, EIF4E2, EIF4E3, EIF4EBP1, EIF4EBP2, EIF4ENIF1, EIF4G1, EIF4G2, EIF4G3, EIF4H, EIF5, EIF5A, EIF5A2, EIF5B, EIF6, EIPR1, ELAC1, ELAC2, ELANE, ELAPOR1,
ELAPOR2, ELAVL1, ELAVL2, ELAVL3, ELAVL4, ELF1, ELF2, ELF4, ELFN1-AS1, ELFN2, ELK1, ELK1P1, ELK3, ELK4, ELL, ELL2, ELL3, ELMO1, ELMO2, ELMO3, ELMOD1, ELMOD2, ELMOD3, ELN, ELN-AS1,
ELOA, ELOA-AS1, ELOA2, ELOB, ELOBP2, ELOBP4, ELOC, ELOF1, ELOVL1, ELOVL3, ELOVL4, ELOVL5, ELOVL6, ELOVL7, ELP1, ELP2, ELP3, ELP4, ELP5, ELP6, EMB, EMBP1, EMC1, EMC1-AS1, EMC10,
EMC2, EMC3, EMC4, EMC6, EMC7, EMC8, EMC9, EMD, EME1, EME2, EMG1, EMG1-1, EMID1, EMILIN1, EMILIN2, EML1, EML2, EML2-AS1, EML3, EML4, EML5, EML6, EMP1, EMP2, EMP3,
EMSY, EMSY-DT, EMX1, EMX2, EMX2OS, EN1, EN2, EN2-DT, ENAH, ENC1, ENDOD1, ENDOG, ENDOV, ENG, ENGASE, ENHO, ENKD1, ENKUR, ENO1, ENO1-AS1, ENO2, ENO3, ENO4, ENOPH1, ENOSF1,
ENOX1, ENOX2, ENPP1, ENPP2, ENPP3, ENPP4, ENPP7, ENSA, ENSG00000004866, ENSG00000063587, ENSG00000064489, ENSG00000100101, ENSG00000103200, ENSG00000103472, ENSG00000105793, ENSG00000105889, ENSG00000105988, ENSG00000106540, ENSG00000111671, ENSG00000111780, ENSG00000111850, ENSG00000115239, ENSG00000116957, ENSG00000118976, ENSG00000119812,
ENSG00000120709, ENSG00000122872, ENSG00000124224, ENSG00000124593, ENSG00000125514, ENSG00000126861, ENSG00000128692, ENSG00000130703, ENSG00000133961, ENSG00000136315, ENSG00000137843, ENSG00000139323, ENSG00000140650, ENSG00000141858, ENSG00000141979, ENSG00000142539, ENSG00000144455, ENSG00000144785, ENSG00000145075, ENSG00000145391, ENSG00000145979, ENSG00000148362, ENSG00000149557, ENSG00000151067, ENSG00000151327,
ENSG00000152926, ENSG00000154874, ENSG00000156273, ENSG00000158169, ENSG00000158482, ENSG00000158747, ENSG00000159216, ENSG00000159239, ENSG00000159247, ENSG00000159712, ENSG00000162685, ENSG00000163156, ENSG00000163602, ENSG00000164053, ENSG00000164616, ENSG00000165121, ENSG00000166272, ENSG00000166848, ENSG00000167774, ENSG00000167807, ENSG00000168852, ENSG00000169084, ENSG00000169093, ENSG00000170919, ENSG00000171570,
ENSG00000171714, ENSG00000172186, ENSG00000172974, ENSG00000173366, ENSG00000174028, ENSG00000174840, ENSG00000174977, ENSG00000175741, ENSG00000176007, ENSG00000176043, ENSG00000176124, ENSG00000176243, ENSG00000176659, ENSG00000176700, ENSG00000176912, ENSG00000176933, ENSG00000176998, ENSG00000177173, ENSG00000177337, ENSG00000177447, ENSG00000177738, ENSG00000177776, ENSG00000177822, ENSG00000177855, ENSG00000178082,
ENSG00000178146, ENSG00000178636, ENSG00000178660, ENSG00000178836, ENSG00000178882, ENSG00000179082, ENSG00000179101, ENSG00000179277, ENSG00000179342, ENSG00000179967, ENSG00000180015, ENSG00000180105, ENSG00000180385, ENSG00000180389, ENSG00000180610, ENSG00000180867, ENSG00000181097, ENSG00000181101, ENSG00000181135, ENSG00000181222, ENSG00000181227, ENSG00000181511, ENSG00000181741, ENSG00000182109, ENSG00000182347,
ENSG00000182351, ENSG00000182621, ENSG00000182814, ENSG00000183148, ENSG00000183308, ENSG00000183514, ENSG00000183929, ENSG00000184012, ENSG00000184220, ENSG00000184303, ENSG00000184414, ENSG00000185168, ENSG00000185221, ENSG00000186047, ENSG00000186184, ENSG00000186301, ENSG00000186369, ENSG00000186448, ENSG00000186493, ENSG00000186854, ENSG00000186940, ENSG00000187589, ENSG00000187952, ENSG00000188002, ENSG00000188086,
ENSG00000188185, ENSG00000188223, ENSG00000188365, ENSG00000188459, ENSG00000188477, ENSG00000188646, ENSG00000196295, ENSG00000196605, ENSG00000196741, ENSG00000196826, ENSG00000196951, ENSG00000197099, ENSG00000197182, ENSG00000197214, ENSG00000197536, ENSG00000197744, ENSG00000197912, ENSG00000197943, ENSG00000198106, ENSG00000198134, ENSG00000198211, ENSG00000198454, ENSG00000198526, ENSG00000198658, ENSG00000198788
